Organism: Mus musculus
Source: MSigDB 2026.2.Mm, Mammalian Phenotype Ontology

Members (100):
- Ackr4 (atypical chemokine receptor 4)
- Adcyap1 (adenylate cyclase activating polypeptide 1)
- Apoe (apolipoprotein E)
- Arid5a (AT-rich interaction domain 5A)
- B2m (beta-2 microglobulin)
- Batf (basic leucine zipper transcription factor, ATF-like)
- Bcl6 (B cell leukemia/lymphoma 6)
- Bhlhe41 (basic helix-loop-helix family, member e41)
- Bsg (basigin)
- C3ar1 (complement component 3a receptor 1)
- Card11 (caspase recruitment domain family, member 11)
- Cd247 (CD247 antigen)
- Cd274 (CD274 antigen)
- Cd5 (CD5 antigen)
- Chi3l1 (chitinase 3 like 1)
- Cish (cytokine inducible SH2-containing protein)
- Col10a1 (collagen, type X, alpha 1)
- Dusp14 (dual specificity phosphatase 14)
- Ebi3 (Epstein-Barr virus induced gene 3)
- Entpd7 (ectonucleoside triphosphate diphosphohydrolase 7)
- Fbn1 (fibrillin 1)
- Gadd45b (growth arrest and DNA-damage-inducible 45 beta)
- Gadd45g (growth arrest and DNA-damage-inducible 45 gamma)
- Gpr174 (G protein-coupled receptor 174)
- Hivep2 (human immunodeficiency virus type I enhancer binding protein 2)
- Icosl (icos ligand)
- Id3 (inhibitor of DNA binding 3)
- Ier3 (immediate early response 3)
- Ifngr2 (interferon gamma receptor 2)
- Il13 (interleukin 13)
- Il13ra1 (interleukin 13 receptor, alpha 1)
- Il17b (interleukin 17B)
- Il17ra (interleukin 17 receptor A)
- Il1rn (interleukin 1 receptor antagonist)
- Il2 (interleukin 2)
- Il25 (interleukin 25)
- Il4 (interleukin 4)
- Il4ra (interleukin 4 receptor, alpha)
- Il6 (interleukin 6)
- Il9r (interleukin 9 receptor)
- Irf1 (interferon regulatory factor 1)
- Irf4 (interferon regulatory factor 4)
- Itfg2 (integrin alpha FG-GAP repeat containing 2)
- Itgb2 (integrin beta 2)
- Lat (linker for activation of T cells)
- Lgals9 (lectin, galactose binding, soluble 9)
- Ly9 (lymphocyte antigen 9)
- Map4k3 (mitogen-activated protein kinase kinase kinase kinase 3)
- Mapk8 (mitogen-activated protein kinase 8)
- Mapk9 (mitogen-activated protein kinase 9)
- Mbd2 (methyl-CpG binding domain protein 2)
- Mgl2 (macrophage galactose N-acetyl-galactosamine specific lectin 2)
- Mir155 (microRNA 155)
- Mmp9 (matrix metallopeptidase 9)
- Ndfip1 (Nedd4 family interacting protein 1)
- Nfatc2ip (nuclear factor of activated T cells, cytoplasmic, calcineurin dependent 2 interacting protein)
- Nfil3 (nuclear factor, interleukin 3, regulated)
- Nfkbiz (nuclear factor of kappa light polypeptide gene enhancer in B cells inhibitor, zeta)
- Nkg7 (natural killer cell group 7 sequence)
- Nlrp3 (NLR family, pyrin domain containing 3)
- Nup210 (nucleoporin 210)
- Pcsk1 (proprotein convertase subtilisin/kexin type 1)
- Pdcd1 (programmed cell death 1)
- Pgap3 (post-GPI attachment to proteins 3)
- Pik3cd (phosphatidylinositol-4,5-bisphosphate 3-kinase catalytic subunit delta)
- Plpp6 (phospholipid phosphatase 6)
- Pnp (purine-nucleoside phosphorylase)
- Polb (polymerase (DNA directed), beta)
- Prkcq (protein kinase C, theta)
- Ptger1 (prostaglandin E receptor 1 (subtype EP1))
- Ptpn13 (protein tyrosine phosphatase, non-receptor type 13)
- Rc3h1 (RING CCCH (C3H) domains 1)
- Reg3g (regenerating islet-derived 3 gamma)
- Rel (Rel proto-oncogene, NFKB subunit)
- Rinl (Ras and Rab interactor-like)
- Rorc (RAR-related orphan receptor gamma)
- Rsad2 (radical S-adenosyl methionine domain containing 2)
- Rxra (retinoid X receptor alpha)
- Scarf1 (scavenger receptor class F, member 1)
- Sema4a (sema domain, immunoglobulin domain (Ig), transmembrane domain (TM) and short cytoplasmic domain, (semaphorin) 4A)
- Sh2d1a (SH2 domain containing 1A)
- Siglech (sialic acid binding Ig-like lectin H)
- Sit1 (suppression inducing transmembrane adaptor 1)
- Slc1a5 (solute carrier family 1 (neutral amino acid transporter), member 5)
- Stat6 (signal transducer and activator of transcription 6)
- Tap1 (transporter 1, ATP-binding cassette, sub-family B (MDR/TAP))
- Tbx21 (T-box 21)
- Tgfb1 (transforming growth factor, beta 1)
- Tlr7 (toll-like receptor 7)
- Tnfsf12 (tumor necrosis factor (ligand) superfamily, member 12)
- Tnfsf15 (tumor necrosis factor (ligand) superfamily, member 15)
- Tnip1 (TNFAIP3 interacting protein 1)
- Tox2 (TOX high mobility group box family member 2)
- Tslp (thymic stromal lymphopoietin)
- Unc93b1 (unc-93 homolog B1, TLR signaling regulator)
- Vsig4 (V-set and immunoglobulin domain containing 4)
- Vtcn1 (V-set domain containing T cell activation inhibitor 1)
- Zc3h12d (zinc finger CCCH type containing 12D)
- Zfp35 (zinc finger protein 35)
- Zranb1 (zinc finger, RAN-binding domain containing 1)

Gene list: MP_ABNORMAL_CD4_POSITIVE_HELPER_T_CELL_MORPHOLOGY
any structural anomaly of a CD4-positive, alpha-beta T cell that cooperates with other lymphocytes via direct contact or cytokine release to initiate a variety of immune functions
Exact source: MP:0010183
